Disease: Congenital muscular hypertrophy-cerebral syndrome
Species: Homo sapiens
Database: DisGeNET, curated associations
UMLS: C1802395
Class: Disease or Syndrome

Associated genes (5):
- SMC1A (structural maintenance of chromosomes 1A): score 0.73; CTD, GENOMICS_ENGLAND, UNIPROT; 9 papers
- RAD21 (RAD21 cohesin complex component): score 0.30; CTD; 0 papers
- SMC3 (structural maintenance of chromosomes 3): score 0.30; CTD; 0 papers
- BRD4 (bromodomain containing 4): score 0.30; CTD; 1 papers
- NIPBL (NIPBL cohesin loading factor): score 0.30; CTD; 3 papers
